Organism: Homo sapiens
Source: Harmonizome dataset JASPAR Predicted Human Transcription Factor Targets 2025
Set type: transcription factor
Association: target gene-transcription factor associations predicted using known transcription factor binding site motifs
Measurement: association by computational motif search

Genes (2500):
CT45A8, TSPY10, CT45A7, PXDN, LY75-CD302, RORA, ANKRD11, ZNF367, UBL4A, SCO2, DOK7, LTBP3, SPG7, H4C15, SUMO2, NPY4R2, PPP2R3B, SYT7, ANKRD44, NLRP3, CT45A10, STK24, GTPBP6, USP48, CRTAC1,
FBXW5, USP32, RGPD3, CPNE2, SLC39A13-AS1, SRMS, INHBB, CERS1, FMNL3, CERS6, LGALS7B, PRR20E, PKMYT1, FAM25G, C1QTNF5, CELSR1, LRP5, ADCY8, GRID1, BACE1, ERLN, KCNH8, GJC2, ZFTA, SEC14L2,
PRICKLE1, NPTXR, CORIN, SCMH1, CHD6, LILRA6, TMEM271, STK39, DNLZ, H3C7, PPAN-P2RY11, CSNK2A2, LMF1, SOX8, PWWP2B, PRKCSH, TGFB1, GPR153, NDUFAB1, SIGIRR, LMBR1, AMFR, DPEP3, ABO, DLG5,
C8G, MFHAS1, EFS, SYCP2, SHISA2, CNIH2, KAT6A, ARPC4-TTLL3, EPOP, GDNF, NOTCH2NLB, SCGB3A1, SLIT3, NPPC, CLSTN1, HCN4, FGF4, BRD3, CCNK, FASN, CAPN15, SLC25A6, PRKCA, TNNI3, EPB41L4B,
CBFA2T3, TMEM52, PXMP2, H3C13, WIZ, NHLRC1, BCL11B, ZNF768, SPIRE1, CLIP1, HTR1D, SKI, DIP2C, SFTPA2, TSTD1, PLCXD1, KCTD11, MAPK12, NPIPA2, VAV2, MAFA, NINJ1, MXRA7, ARHGAP39, PHF21B,
UNKL, HNRNPC, ANKRD13B, BEND7, ABR, MYL11, LRIG1, CD248, CREB3L4, BRD1, AURKAIP1, CNN3, TPGS1, REPS1, RPS6KA4, SYDE2, RANBP9, SLC22A31, SAP25, PDE4C, METRN, TMEM59L, CMIP, PPP1R9B, JUND,
INO80D, PIGZ, DIRAS1, PRPH2, CNKSR3, PCDHA4, NTAN1, NR2F6, TRIM47, CNRIP1, PRR18, COMTD1, SLC22A23, FKBP1A, TCF20, SLC30A2, ABCD1, CDAN1, SNED1, ST20-MTHFS, ZNF318, ATP2A3, TMEM129, TNNI2, SPIB,
RNF213, MELTF, ICOSLG, UBE2Q1, DVL1, ADAMTS8, GAB2, DMTN, C2CD4C, PROB1, KANSL1, PNMA3, MARCKSL1, KLF16, MAP3K15, FGF19, RIN3, PRDM15, ALPP, MTRR, LONRF2, RHOD, SETD3, PSMG2, SLC66A2,
UNC5A, ARHGAP32, FANCA, RCAN1, TBC1D10B, DNMT3A, ESYT2, EML3, NANOS1, RFLNA, RIMS4, RNF157, CHSY1, SOS2, CTU2, TOR1A, ZNF362, PSME4, ABHD15, CITED4, RNF166, MMP28, ADSS1, LRRC41, ASCL2,
MAP6D1, TTC9B, C2CD2, TLE7, FAM89A, C1QL1, GFUS, PIEZO1, PVALEF, IRAK1, GNAQ, FBLN2, RBMY1D, CEP104, PAXIP1, TNFRSF25, EVPL, ARHGEF16, HHEX, MXD3, DNAAF3, CHST1, SLC12A7, TMEM163, NBPF10,
C1QTNF12, PLIN4, ZNF652, ACTR1B, GAL3ST3, KLK6, ASPNAT, PKD1, GLUL, KIAA0753, TXNDC17, NANOS3, FLT1, ZMYM2, ELAVL1, FEM1C, LMF2, PITPNA, ONECUT3, FUOM, CCM2, CYS1, USP25, ESPN, ASAP1,
ANKRD39, TFRC, AMH, FSCN2, GRIK4, ZFPM1, LPCAT1, WEE2, DENND11, CTAG1B, EMILIN3, PCBP3, FGFR3, MRGPRG, DOC2B, AGPAT3, SLC16A3, PPP6R2, FGF3, EHMT2, BRD4, KLF3, ABCB9, MRPS34, STX2,
OPN1MW3, RIPK4, SDC3, AKAP8, RBM15, CYP46A1, TP53INP1, WNT3A, TXN2, LMTK1, RBM24, GPNMB, SHC2, SRRM5, SLC25A23, NKIRAS1, NAPB, MAPK9, ETF1, SCN5A, ZNF160, ZNF746, KCNG3, LEMD2, ZXDA,
JAG2, GNPTG, PARD3, CYBA, LYNX1, MLXIPL, PHYKPL, LRRC45, CHCHD10, ZCCHC14, FLII, N4BP2L1, HNF4G, BOLA2B, AP3D1, CCDC187, LAMA5, SLC39A4, CCDC40, STKLD1, LHFPL3, ANXA11, SLC38A10, HRURF, PNCK,
ANKRD16, MSANTD2, GSTZ1, WIPF1, CEBPD, ADCY5, NFYB, CDYL2, TMEM158, SURF4, MAMDC4, MINDY4, CYTH1, WNT7B, AJUBA, DMPK, GIT1, CCDC69, CTSZ, ACE, LAMC1, SHOX, TEKT4, ATP6V1E2, FBH1,
SOCS1, GET4, CACNG6, AGO2, REXO1, ARHGAP21, EEIG1, SHROOM1, ZNF511-PRAP1, RPH3AL, TMEM200C, SLCO3A1, KCNK12, CD151, NYAP1, DNAJC11, NOXA1, PANX2, RGS11, VSIG2, CT45A5, GRB10, IGFBP7, FYN, TMEM215,
HS3ST6, LRRC26, CPNE7, TBC1D24, KMT2D, TSPY8, TSPY4, TSPY9, TBXA2R, OXCT2, RNF103, TSR3, DRC4, EXOSC6, ADI1, PGP, ZMYM5, FAM171A1, TCF24, SMIM10L2B, CDH15, NHSL1, XPO6, PCSK7, ANKS6,
TTC7B, CASP6, COPS9, PDS5A, SLC52A2, AFAP1, RPS6KA5, MAP3K14, GBA2, MAN1A1, KRTAP5-11, ARVCF, ZFTRAF1, LLGL1, LRRC23, LRP11, NKX2-4, ZNF496, FRAT2, HAPLN3, TRPV4, SLC49A3, SOWAHB, INTS12, MRPL40,
SERGEF, DGKE, ZDHHC14, SLC25A29, ADRA2C, MRPL41, PTPRS, PROC, AMIGO1, CYB5R3, SMARCD2, MUC5B, TAS1R3, NCS1, LYNX1-SLURP2, H2AC11, ATG9A, EIF4E3, METTL26, TBX6, GAS7, GALNT9, DHRSX, CYREN, CELSR3,
TFCP2L1, SH3PXD2A, INPP5A, MMP1, LPIN2, TMSB15C, WNT4, BARX1, TMEM229B, PPP1R3G, BMP1, EXD3, TMC6, MMS19, HIPK2, ITGA11, PGBD5, LCN6, DMWD, TYSND1, ELAVL3, TBC1D3G, DUT-AS1, SH3RF1, SMIM1,
SLC12A4, JAK1, NOC2L, ZFAND5, HERC3, VWCE, HES2, CDK4, ABCA2, SRRM2, PYCR1, USP12, TOX2, WRAP73, FBXL16, AGMAT, ANKRD33B, ARHGAP30, SYNE3, DDN, CCDC169-SOHLH2, CSTB, NRARP, TLCD4-RWDD3, FIGNL2,
IQANK1, PNMA6A, TMEM187, NACC2, SFTPC, RUFY2, MPP3, RBFOX3, IQSEC1, TNFRSF4, NOL4L, MAP3K2, ANKRD23, PRSS12, CLCNKA, POMT2, ANK3, MTMR12, DUSP12, SOX18, VSX1, ANKMY1, BTBD7, FAM174C, GALNTL6,
IGLL1, APRT, PRKD2, INPP5E, GCH1, WDR1, RNASET2, EPPK1, PKNOX1, SELENOO, COL23A1, SND1, ARID4B, CARD10, PIP4K2B, RYK, PRKCZ, SLC2A6, KLHL17, PDZD2, POC1B-GALNT4, COPRS, PTF1A, SKIL, CAMK1D,
ANKRD63, ZNF395, DESI2, ADIPOR1, ZNF598, NKX6-1, RNASEH1, BRD7, TMEM54, MCRIP1, NTN4, LRRN2, IGFALS, NUDT18, AP5B1, GPR157, MOCOS, TLCD2, CTSD, CUX2, GRSF1, ACVR1, CCNI, CD79B, PFKL,
KDELR2, MAFK, MFNG, ING3, BICD2, NAPSA, NRTN, RNF130, KLHL21, KDF1, TMC4, SACK1C, C1QL2, ZNF704, HOXD9, E2F2, TANGO2, CCDC8, FAM47E-STBD1, PPDPF, KMT5B, TET3, B3GALT6, KCNK7, MSL3,
IGFBPL1, MEX3D, POLR1D, MMAB, PHGDH, RFFL, MRPL14, CCDC85C, PLPP4, ALPK3, UNC13D, IL20RA, TMEM120A, E2F1, AKAP17A, DCUN1D2, CHST3, CKB, FAM217B, DENND5B, PLPPR3, GTF2IRD2B, RASGEF1A, PLXNA3, ATP8B1,
PABPC4, NPC1L1, CPLX1, POTEF, LRFN4, DTNB, LOXL4, TCFL5, SLC33A2, UNC79, PLD2, HOXA13, TACC3, RNF214, MTA3, FLNC, UBE2G1, JAKMIP1, JAG1, CHPF, TP73, SAMD10, FGD1, PDXK, TCIRG1,
DCHS1, RASGEF1C, MTCL2, TRABD2B, FZD8, EFNB2, FLYWCH2, UBQLN4, TMEM179B, CNOT6L, COLEC12, MCRIP2, MROH6, TMED7-TICAM2, SLC6A19, CAMK2N1, SERPINE2, LINC02762, NPW, RNF217, RAB11FIP1, A4GALT, ABCA3, COPZ2, SEC61A2,
CATSPERZ, BMP7, ZXDC, PLXNB3, RGS9BP, CRMP1, PARD6G, ZIM2, PEG3, CORO2B, EXOC3L4, RRP1B, CTSF, GATA5, NETO2, ZNFX1, SNTA1, CCDC106, PHLDA3, SLC34A3, ACYP2, USF2, TDRP, KRTAP10-2, SPI1,
ITPK1, RCAN2, FAM53B, NEURL2, UPP2, RAPGEF1, MCM7, ANO8, FOXD2, S100A9, KCNE5, TRPV3, ABCB10, USHBP1, PITPNM2, CDC42BPA, PEMT, LMNB2, UBE2S, CDH22, MDK, NKAIN2, SLC9A7, CNBD2, TSPAN31,
SLC2A4RG, GSR, TSEN54, SALL3, BTBD6, KCNQ3, SFMBT1, THEM6, LY6D, FLT4, KIF19, CEBPA, TELO2, CTAG2, BHLHE23, GAS6, ACAP2, ARHGAP22, DNPEP, DGCR6L, ZBTB46, ALX3, NRBP2, RILPL1, PPFIA1,
HRH3, PTRH1, PRTN3, ARHGAP17, EVA1B, TUBB4A, AAMDC, SHANK3, MYH9, TSPAN9, AQP12B, IRF2BPL, MEIS3, SLC44A4, TGFBR3L, TBC1D9B, TSPEAR, ADAM8, DACT2, SS18L1, RBPMS2, RNF19B, STAU1, TERT, HES6,
CIZ1, PDZRN3, FGFR2, HID1, RBBP7, NRG3, UXS1, AK8, TMEM132D, APBB1, ZBED4, AHNAK2, ENTPD2, SPATA2, YBX2, CMTM4, PPP4R1, SLURP1, RBFOX2, ABHD17A, ASPG, LSM14B, LRRC75A, GCLM, LYL1,
PACSIN2, SLC66A3, SLC35B2, BIRC7, BEX2, ICA1L, CDK2AP1, TUBB4B, KIF17, UCK1, SUSD2, EGFL7, MNX1, IRX4, UCKL1, CREBBP, ANKZF1, RTN4RL1, ADORA2B, NANOS2, KYAT1, RBM14-RBM4, PLEKHA7, NCOA3, ARFRP1,
MCOLN3, DCTD, PITPNM1, RIN1, BRME1, SEPTIN1, BRMS1L, SF1, PMEPA1, SGMS1, LCNL1, PLLP, SLC6A4, DCST2, CBLN1, CHRM4, HELZ, PAXBP1, SUSD1, CALML5, CEND1, ZNF438, POLR2L, PGGHG, EFNA2,
PRKX, LAMTOR2, LATS2, KCNB2, ABTB1, NUP210, SAMHD1, MUC6, HMGA1, TESC, ZNF787, GOLT1A, SHARPIN, AEBP1, MCTP1, SH3GLB2, CAMSAP1, FAM193B, MMP11, ADAMTSL5, RFNG, MAPK11, LNX1, PACS1, CLEC14A,
FBXL14, GOLM1, KMT2A, LGI3, MAP3K10, MGAT4B, INSR, STX16, SLC24A4, LRRC27, PPP4R3A, CD24, SLC25A2, NPTX1, TWIST2, LMNA, MEX3A, CDC42BPB, PRSS21, TIGD5, RTL5, RALGDS, SQSTM1, WNT9A, NTN1,
NIN, PTPRN2, HMX3, CYB561, HCFC1, CCSAP, PIM3, IGF2, CFAP90, ELOVL2, NAA10, ZBED1, CUL3, PREX1, NID1, DENND6B, TUSC1, CASKIN1, VPS16, PUS7, TNFRSF13C, NADK2, HACD1, SLBP, FKBP8,
SYT15B, DPF1, RILPL2, KANK4, PER3, NOTCH1, NUDT8, KRT17, ANKRD40, INSYN1, ADAM12, DUSP8, PPHLN1, YAF2, RAN, DYNLL1, PRR35, KLF14, ACOT7, PHKA2, CDK17, EPHB2, ZFAND2A, ZDHHC20, ABCC4,
ARSA, NECTIN4, SLC25A1, FZD9, TPSG1, PPP1R13B, HCN2, OBP2B, INS-IGF2, DRD1, NEMP2, TRABD, PCOLCE2, HYCC1, NOVA2, MTUS1, BICDL2, BTBD2, SMARCC2, BAIAP2, PKDREJ, MAP4K2, CAMKV, ZNF629, RSPO4,
ERC2, SMIM29, ZNF335, KCNB1, NR4A2, MAN1B1, CROCC2, BRF1, CCDC154, NPFFR1, RADIL, MVB12B, LINGO3, WNT11, CAPN5, MAN2C1, GATA2, CCNQ, TAF11L7, DSC3, ABCB6, LRFN1, GPX1, LGALS12, PDGFB,
IGF2BP2, LIMD2, ARL17B, SEZ6, TRAM1, AK7, DCST1, MYO1E, CABLES2, MORC4, KCNH3, PPP1R7, L1CAM, ARF1, BAZ1B, RBBP8NL, CYP2W1, SSBP2, SNX13, EGLN3, TAF4, ADAM17, SBDS, URGCP-MRPS24, GTPBP3,
ESPNL, TCAF2, EEF1D, SMIM32, SLC9D1, CDHR5, ERFE, CFAP46, PRR22, HNF1B, TMEM178B, SLC13A5, ZNF469, SCT, FAM110A, FEV, SHCBP1L, CDIPT, IRF2BP1, ZNF777, CELF5, ENTPD8, PPP1R12C, KMT2C, RHPN2,
HSPG2, PITPNM3, ATG16L2, DUSP7, FYCO1, FAM78B, FAM78A, CCDC71, HACD2, AFG3L2, PGF, ARHGAP4, F3, PPP1R14B, MESP1, MIXL1, SDC1, SESTD1, MXD4, IGSF3, SLC25A37, RAP2A, RNF228, OMA1, FCHSD2,
CCDC33, CABP7, EEA1, MAFG, SARAF, PTTG1IP, BTG3, COL5A1, KDM2A, LEP, H2BC4, PEDS1, IL10RA, POMGNT2, ZNF513, FNDC11, EOGT, ZNF32, KMT2B, SNAPC4, DGAT1, SHROOM2, MAP2K2, NLN, ZFP36L1,
ANKRD10, ABLIM1, GNG4, YDJC, SLC16A8, MYSM1, RBMY1J, RAI2, TSNARE1, CIB1, RRM2B, RNF141, WTIP, MOB1A, ZG16B, VSIR, SYNC, PPP1R35, FOXI3, ARHGEF3, KLF12, FZD10, COL4A3, TXNDC5, LOC102724428,
HGFAC, ATG4B, THAP4, ACTR3C, RETREG1, TMEM210, ZNHIT2, PYGB, SLC6A6, ULK2, BCAP31, PPP1R14A, GPSM1, FADS6, HMX1, CLTB, TARS3, ANKRD9, PLD6, TTC13, PBX3, ABCA5, SLC9A3, TRIM11, TBC1D20,
PRKRA, PJVK, RGS10, BATF3, FOXP4, MOXD1, CYTH3, SLC6A8, CACNA2D3, GRIK3, NPLOC4, RNF103-CHMP3, FBXW7, BAD, PPM1G, FA2H, SH3D19, FYB2, SOCS3, ADGRG2, BHMT2, KCNMB4, CRYBA2, CDIP1, LY6L,
POLN, HAUS3, MFAP2, TNFRSF12A, RNF208, CHKB, PKP3, ARPIN-AP3S2, F8A3, GLDC, ADAP1, MOGS, ZBTB7A, HECTD4, ZP4, IGDCC3, SACK1F, JPH1, SDC4, PEX2, ADCY9, FNDC10, RMDN3, SRPK1, WDR86,
ZSCAN29, PIP4K2A, CHST8, VDAC1, COPG2, HOXD10, C1QTNF6, PDGFC, ST14, SHISA8, ARL4C, GNA13, USP6NL, NUTM2E, DMRTA2, MYO10, ATP9A, ALS2CL, LIN9, D2HGDH, UQCC5, BIN2, FTCD, DRAP1, WDR59,
HSD3B7, SLC38A3, TANC1, CD47, MIF4GD, MED15, KIAA2013, PPP1CA, POLGARF, DNASE1L2, GREB1L, HSBP1L1, KCNK3, FLOT2, TLCD3A, LY6H, RASA3, MAPK3, ECHS1, TMCC1, MICALL2, BNC1, PDE7A, HOOK3, SDF4,
REEP1, YWHAE, BTC, ENKD1, PLEKHH3, RSF1, PYGO1, ADGRG3, KCNH2, OTUD4, RHBDF2, HR, RNF223, PTK6, NPDC1, GLDN, RTL6, PLPP7, GBX2, DYNC1LI2, IRX2, LRRC74B, CUEDC1, CCDC24, TMIE,
KIAA0040, UFSP1, ZFR, NFKBIA, SLC35E4, TRANK1, MEGF6, IHH, TSSC4, METAP1, TSPAN17, DUOXA1, TCEA3, AIRE, LHB, ACTA1, CCDC71L, CARD19, FAM131B, TCF3, TULP4, DCAF5, DPP4, KLF15, KLHL30,
ADAM33, GRHL1, NSUN2, VASN, MYL9, MRPS26, CACNA1B, HGH1, NRAS, PIKFYVE, DBNDD1, PLXND1, DPEP2, CLCF1, AKAP8L, RBMY1B, SH3KBP1, ARV1, TMUB1, CRYL1, DUSP3, GLIPR2, MPC1, PHTF1, POLE,
LRIG3, MAP3K21, DCAF17, WDR27, GJA3, GCN1, FREY1, NCAPD3, BNIP3, JMJD8, NEUROG3, SSH3, GNG13, PRDM4, UBALD1, TRIM65, BAHD1, MMP23B, PEX10, SCGB1D1, SPNS1, PSMA7, SAPCD2, SLC25A34, SHISA5,
DNMT3L, SMAD2, ANKRD13D, NKAIN1, QTMAN, PTPRA, LRRC47, APCDD1L, ELF4, EBF4, INSM1, PRKCD, JOSD1, FAM107A, VPS26B, PLA2G6, CD58, SYN1, FRMD4B, POLR2J3, GSC2, POU3F1, CLDND2, CERK, MCFD2,
CTNNAL1, CTNNBIP1, TRIM33, WDR91, COMMD3-BMI1, MBD4, NFATC1, MISP, ADAM19, STOX2, CRLF1, TMEM132C, BCL11A, TBC1D3I, FBXO32, DGKI, SIRT3, PYDC1, STOX1, ZNF641, ABLIM2, INS, PHC2, NPRL3, MCF2L2,
PDCD7, GUSB, PDLIM7, DDX54, FAM193A, KPNA4, MIA3, UCHL5, KRTCAP3, SPRY4, NPIPA8, DIPK1B, CLOCK, PLEKHD1, SPAG9, ADAMTSL2, POLD3, H6PD, KIF26A, CRYBG3, BRAF, LEFTY2, ADAM11, LIPT2, SLC25A22,
AUTS2, DPYSL3, HECTD3, TACR1, TIAM1, PLEKHH1, IGSF9B, PRPSAP1, M1AP, PPM1J, TGFBI, CD46, KIF21B, DLGAP3, CYP7B1, OPLAH, KNDC1, KEAP1, MAD2L2, HIVEP3, RNF170, CDON, MED16, PIEZO2, GPR20,
SOWAHC, PABPN1L, MAGEL2, ADGRD2, ETNK2, BLMH, MYO5B, CTDSP2, MYDGF, PRKCQ, H2AX, CIAO1, TMEM127, PTGES2, DUSP15, LRRC4, NDUFA10, CALHM2, EZR, RIMS2, TMCC3, TGFA, CTBP1, ANPEP, TGIF2-RAB5IF,
EPOR, ETV7, NKX1-1, FAM135B, CD8B2, UGDH, PLEKHN1, PTGDS, MRPL12, TSPY2, ZNF747, HCFC1R1, RNF122, ZBTB21, HACE1, MYOG, NCAPH2, FGF22, MRPL34, METTL21A, SVIL, EPS8L2, VEGFB, NPRL2, TEDC1,
LCN10, SSH1, PANK3, AZIN2, TRIM27, MEGF9, STK32C, SAP130, DNER, DHRS12, LDLR, MEF2D, RAPSN, ASAP2, STOM, B3GNT8, IFT25, RARRES1, PDZD4, RNPS1, ZNF280B, SLC2A13, FZD5, CD99L2, SH3GL1,
CD59, RGS7, ABHD12, ATL3, ISM2, MTA1, NKX6-2, PRIMA1, FNBP4, SNX19, SRD5A1, IRX3, CCDC93, ZNF792, ZNF511, CALML6, DEAF1, GFI1, SAMD14, SPON2, LZTS1, ACSF2, ECE1, DYNLT4, WWC3,
COTL1, ZNF248, ATP13A2, ADCY4, ATP7B, TMCO4, TMEM229A, SHISA7, ZNF124, SOHLH1, CA2, GNG14, LZTS3, CACNA2D1, GABBR2, SMAD6, VCP, PRSS8, PURB, DDHD1, B3GALNT1, CBLN3, FGFR1, ZHX3, CD93,
INSYN2A, SUSD3, PRICKLE2, NUP43, SLC38A1, VPS26C, POLDIP2, TRIP6, VMA12, SGPP2, OSGIN1, SERPINF2, KCNK9, NSMF, TCEA2, IQSEC2, ZYX, SPPL3, ITGA5, KIAA1549, HDAC10, HSPA9, SIGLEC10, ADD1, DPH7,
CTRB1, MIPEP, ASTL, RAB11FIP4, AXIN2, HS3ST5, CACNA2D2, PAQR6, LRP8, PCYT2, SCUBE1, MRGPRF, BAIAP2L1, NTN5, CENPX, MYZAP, PDPK1, CYFIP1, CATSPERQ, EBF3, SLC27A5, GPR137, SH3BP2, SRD5A2, SH3BP4,
CIMAP1C, DFFB, SYT6, TVP23A, PDLIM1, FOXL3, RRBP1, RASGRP2, PXDC1, PWWP2A, TRAM2, TBC1D10C, TUT4, PHACTR3, PSMD13, TUBGCP2, GPCPD1, EPB41L2, KIF13A, AP1B1, CDC25B, CENPB, DNAAF5, EIF3A, DGCR2,
SORCS1, TRIR, SEMA7A, KHDRBS3, FBXW4, STX1B, ZBTB44, TMEM47, HCST, LHX5, NOXO1, HAGH, PPM1F, SFRP1, GPRIN1, DALRD3, SLC12A8, ABHD14B, AGBL4, TMEM150A, HLCS, DNAAF2, DOCK6, ATAD2B, CIMAP1D,
PACS2, CGREF1, STAT3, CDKN2D, PTGER4, IFNGR2, FAM162B, TRPV6, UBTD2, LCORL, KDM7A, GIGYF1, MNT, EHMT1, ZFP41, SBK2, NUDT19, PRR5-ARHGAP8, RPP25L, MAP4, ZNF70, GGACT, CLPX, FOXQ1, MMP15,
ERICH4, KIF11, IDE, SLC7A1, THSD8, SAMD4B, GSPT1, SBSN, ERN1, SLC26A1, SRPK3, STRN4, HDGFL3, LRRC14B, IGFBP4, SRSF12, LTO1, FKBP10, TTC9C, HNRNPUL2, PPP6R1, KALRN, NCOA2, NTSR1, ATP2B4,
RAP1GAP, BEGAIN, HPS4, ADAMTS7, SHISA6, AQP12A, BEND3, COL8A2, SYT2, GBX1, SLC22A3, KIF13B, ZER1, RDX, GNPNAT1, GPR156, TKT, PRICKLE4, ELFN1, FBN1, HS3ST3A1, RTL10, DUSP5, KRTAP5-1, FBXW9,
GPIHBP1, PRSS50, ISYNA1, DYNC1LI1, CPA1, OPRK1, CCNP, CNGA1, SLTM, SPRED3, RABL6, GNAZ, OTUD7A, CCZ1B, UBE2N, GOLGA3, SGSM2, ROGDI, CIMAP1B, SUN1, NCBP3, FANK1, DHX32, AUP1, PITX1,
FASTK, SOX7, ADGRA3, B3GNT9, PAX9, XYLT1, DNMBP, TADA3, PTPRN, OPA3, TOM1L2, ZMYND8, ARHGAP6, RGMA, B3GAT1, HMGN1, CFAP99, NTN3, APOBR, ASMT, LAD1, TRAPPC14, EEF2KMT, TPPP, NME6,
CEP112, TIMP4, GP1BB, MRPL38, DPYS, MYO1D, ANHX, SLC6A18, TTC34, CAMK1, SPEGNB, AIFM3, ZNF296, PLEKHA2, RAB4A-AS1, ITM2C, ZNF605, CHFR, TMEM250, ORC6, CTNND2, HS6ST1, GCC2, OGDHL, PCSK4,
DENND2D, TMEM65, UBTD1, ANKRD65, MROH1, FAM86B2, FAM86B1, SOX12, ZBTB26, PKN1, HNRNPR, BORCS6, ANKRD18B, SAE1, BAIAP3, YY1, GPR143, MBOAT2, BHLHE40, GALE, GOT2, METTL8, RNF126, COL9A2, GDPD5,
TOR2A, EZH2, ERAP1, TTC28, MLEC, ZDHHC18, MSX1, REC114, TINAGL1, STIMATE, STIMATE-MUSTN1, GTSE1, LGR4, LDHD, ZNF593, ZNF385B, SIPA1L3, TBC1D2B, SH2D7, MSI1, MAGEA10, NALCN, CRELD1, PIK3AP1, ADAMTS2,
OLA1, MAPKAPK2, MSLN, LHX3, STK10, MCUR1, CHN1, FBXL15, NRCAM, SPPL2A, MAP3K9, KCNH1, WDR97, CMPK2, CLN3, CEP43, UNC119B, PTPN3, PALM2AKAP2, NCAPG2, SEMA6B, MIDN, EPS15, BOLA3, NUBP2,
LONP1, VEZF1, SERINC5, CASKIN2, NELFA, SESN1, CEP57L1, FAM171A2, AGPAT2, FOXO1, FAM181B, DUSP2, CENPT, TPTE2, TASOR, CDT1, PDE9A, FBXO30, TBX2, USP39, MCM9, COL18A1, METTL24, MPPED1, OGFOD3,
PERM1, FAM120C, NPIPA6, BCAM, ANXA8L1, ZNF775, SERF2, TEX2, CPEB1, LRRC14, RAB40B, FOXO3B, ADM2, TMEM200B, NAP1L1, TM6SF2, UROD, MOAP1, LYSET, VWA8, MAP3K5, PLA2G2C, CC2D1A, FAHD1, RAB32,
AIFM2, PLEC, IRX1, MLLT6, KCNJ5, TBC1D16, KPNA1, RTKN, RGPD6, CARD9, NME3, SBK1, SLC41A2, PDIA2, FOXC1, NAPRT, FSTL3, STARD7, DIPK1C, DPAGT1, MADCAM1, DPCD, GMFG, NRP1, ARL8A,
FLNA, CEP76, ZNF497, GGPS1, CCDC92B, BCL9L, RHBDF1, TMBIM6, OTOP1, SACK1H, TEAD2, WDR53, RAB20, PLXNB2, DSCAM, SFXN3, ASAP3, ACTL6B, CEP170B, TSPAN32, TRIL, P3H4, SPSB3, MORN1, CRIP2,
ARHGAP12, TMEM38A, SLC46A2, CBX7, DEGS2, PITX3, LOC102724560, ZNF260, OBSCN, SIX5, ADAMTS1, ARFGEF3, CA8, FAM9C, NIBAN1, SLC17A9, ADGRA1, PPP2R2D, ANOS1, ATP5PD, PFN4, STK4, CT47A1, CT47A11, SCGB1C2,
PDGFA, MAFB, TOLLIP, CCDC92, PYGL, RGPD2, FAM110C, BCORL1, MAP7D2, TCAP, OVCA2, UNC119, HTR6, ZNF611, CDCA5, ZFPL1, ACADSB, TCF25, SOBP, ZC3H12C, KCNAB3, CDHR1, GAPDH, CTDSPL, ANKH,
SCN1B, VAX1, PDCD6, EIF2AK1, GGN, SRRD, DEXI, RCOR2, SLC1A2, PPP1R3D, RFK, RICTOR, LPAR2, NSMAF, KCNN4, CTAG1A, SIK3, NAP1L4, TMEM18, LETM1, TEKTIP1, GALNT18, RAB22A, KCNQ2, ZNF236,
CHAMP1, SPNS2, KRTAP5-2, ERO1B, IL17REL, CALM2, ARFGEF1, SKIC8, C1QL4, UHRF2, TLE5, ADGRL1, MATN1, SMG1, CRACDL, SULT1A2, CFDP1, KDSR, SLC4A7, UCN, OVOL1, GNB1L, PALM, ADA, AKR1B1,
TTC22, ANKRD37, LOC102724023, MARCHF3, KATNIP, ADCY6, KIF3A, RTN2, ATL2, DECR2, TPM2, TLL2, TRIM52, VAMP2, DIP2A, FBXO44, KCNH4, HBA2, SCRIB, A1BG, PIK3R1, ZNF443, NUDT1, MRM2, JMJD1C,
TMEM245, ANAPC1, TPD52L2, FAM120B, HBA1, SLC48A1, GRPEL1, LIPT2-AS1, BTBD1, NPTX2, DMAP1, ZNF322, CHRND, DPF3, CYP51A1, MARK3, CLCN7, TMEM243, GRAMD2A, PCBD2, PRDM5, DLGAP1, NIPAL2, REEP4, ST6GALNAC4,
CRHR1, GRB2, FOXI2, ANO10, TUB, KIF1C, GALP, VAMP5, TRAK1, SPAG7, MFSD6L, PODNL1, SNX5, CD7, DUS1L, FLRT1, DRC5, LRRC20, SGSH, B4GALT5, NES, CBLN4, HTR7, FSTL4, SLC16A11,
ALG12, POC1B, NDST2, NUDT16L1, PANO1, R3HDM2, MSRB1, CCDC78, ZHX2, PXMP4, DTNBP1, VPS28, THBS3, CRACR2B, ANO1, CARS1, AKT3, JAK3, S1PR5, TMDD1, KL, MATCAP1, ZNF239, TMEM237, TENT5C,
ATE1, CBX6, RPL8, CDH24, RIIAD1, GGTA1, LYSMD4, CLDN19, APCDD1, WASF1, GALNT15, EGR4, TARBP1, ARRDC1, ERO1A, YTHDF1, IFFO2, ATP2B1, BCL2L10, SLC25A13, GK5, RIMBP3C, RIMBP3, ZFP28, PEX16,
SLC2A1, SYSRN, DGKK, ARHGAP19, KCNH6, LRRN1, MTMR10, PCID2, SFTA2, KRT80, DSEL, SLC35E2B, PAEP, SORCS2, RNASE12, CTXN1, PTPRCAP, PSTPIP2, MMEL1, NUP62, ERICH1, ZNF697, KLRG2, ERVMER34-1, SNTG2,
CACNG7, ZC3H4, TMED8, B3GNT7, KLF13, GAB3, SNRPD3, GUCD1, WWC2, MATN3, JMJD4, TTLL9, TDRD10, NR1H3, CFL2, RPLP2, CSNK1G2, SAMD4A, EN2, PROK2, UBE2J2, SLC15A1, NDRG2, PDLIM3, ZNF428,
ADCK5, TAF9, AK6, PI4KA, PPIC, EIF6, FBXO33, RPL15, KCNK13, TTC7A, THBD, ANAPC2, FOXL2, ELAVL4, PPP1R3B, SEPTIN11, TANC2, PHLDA2, CRY1, MYO5C, FECH, RNF38, NTHL1, MBOAT7, NCOR2,
IRS2, REV1, MFSD12, GLIS1, ISM1, CHMP1A, SPATA33, NIPBL, ADPRM, FOXE1, GNB4, ZNF7, SKAP1, NRL, SFMBT2, TSPAN10, XXYLT1, PTMA, PHF2, SLC4A10, SCRT1, BID, PIANP, DENND4B, CTXND1,
TREX2, KRT19, POU6F1, AP1S2, ANO9, PARP12, TEAD1, ASL, MAN1C1, SETD5, CEP131, DENND6A, SYNGR1, PHIP, CGB1, RENBP, ECI1, IER5L, ATG9B, NECAB2, NGB, HSPA6, KLHL25, SMIM39, SLC25A51,
UTF1, ZAP70, LEPROT, NOTUM, EPHA1, FOXO6, USP28, NCOA5, IFITM5, KIAA1614, B4GALNT4, ATAD3A, ZNF319, BPNT2, PLCB3, ZNF524, KHK, IRGQ, MZT2B, IGF1R, THAP7, CXCL12, BGLAP, HOMER1, ARHGEF35,
FNBP1, ACD, RPRML, HSF1, IRF2BP2, TMEM11, SCAF1, CTRB2, NOM1, ZNF853, CBX2, RDH10, LGI2, TLR9, CDO1, CT47A7, EGLN1, RBM38, TMEM115, WDR81, OAT, FBLN7, RGS17, P4HA3, NKX3-2,
SEPHS1, OR2V1, SLC5A8, IFNL4, JRK, ABHD11, SYNJ1, RETREG3, NOC4L, LRCOL1, ITGA8, SEL1L2, WDSUB1, MARCHF8, JTB, ASMTL, RACK1, MAPK8, REST, ACVR2B, TANK, LGALS9C, PLD4, CRISPLD2, INTS15,
DNAAF9, HAGHL, CADPS2, PRNP, TRIM62, MRPS5, MOGAT2, ZNF16, PTPRT, VARS1, CLSTN2, TTL, GPN2, MYCL, SPATA32, SCYL3, TIMM10B, ARFIP2, DNM1, RPS27L, GRIN3A, BCAR3, KLF10, ZNF517, ZKSCAN2,
GFOD1, ZIC5, ACY1, KRTAP5-7, DSCC1, LRRK1, ATP8B2, EPHA2, KRTAP10-11, ACP6, LMX1B, USP3, TNFRSF11A, ATXN2, VSTM4, RPS6KA1, ZFYVE28, PRDX5, RNASE3, VTI1B, TM7SF2, COMP, WASHC1, SULT4A1, GJD3

Gene set: TFAP2B
transcription factor AP-2 beta (activating enhancer binding protein 2 beta). This gene encodes a member of the AP-2 family of transcription factors. AP-2 proteins form homo- or hetero-dimers with other AP-2 family members and bind specific DNA sequences. They are thought to stimulate cell proliferation and suppress terminal differentiation of specific cell types during embryonic development. Specific AP-2 family members differ in their expression patterns and binding affinity for different promoters. This protein functions as both a transcriptional activator and repressor. Mutations in this gene result in autosomal dominant Char syndrome, suggesting that this gene functions in the differentiation of neural crest cell derivatives. [provided by RefSeq, Jul 2008] (NCBI Entrez Gene Database, 7021)
Link: https://ncbi.nlm.nih.gov/gene/7021
